Organism: Mus musculus
Source: miEAA, GO Annotations indirect mature

microRNAs (16):
- mmu-miR-1264-3p
- mmu-miR-139-5p
- mmu-miR-145a-5p
- mmu-miR-17-5p
- mmu-miR-181c-3p
- mmu-miR-19b-3p
- mmu-miR-203-3p
- mmu-miR-23a-3p
- mmu-miR-23b-3p
- mmu-miR-27a-3p
- mmu-miR-27a-5p
- mmu-miR-297a-5p
- mmu-miR-301b-3p
- mmu-miR-340-5p
- mmu-miR-486a-5p
- mmu-miR-694

microRNA set: cellular response to hyperoxia (GO:0071455)
